Organism: Homo sapiens
Source: Probes & Drugs

Targets (4):
- CA2 (carbonic anhydrase 2): biochemical pActivity 8.0
- CA1 (carbonic anhydrase 1): biochemical pActivity 5.02
- CA12 (carbonic anhydrase 12): biochemical pActivity 8.09
- CA9 (carbonic anhydrase 9): inhibitor; biochemical pActivity 7.69

Compound: DTP-348
